Organism: Homo sapiens
Source: Enrichr library DisGeNET
Set type: genes associated with a disease
Resource: https://www.disgenet.org

Genes (27):
- CARD14 (caspase recruitment domain family member 14)
- CAV1 (caveolin 1)
- CCL20 (C-C motif chemokine ligand 20)
- CSF3 (colony stimulating factor 3)
- CXCL8 (C-X-C motif chemokine ligand 8)
- CXCR4 (C-X-C motif chemokine receptor 4)
- DSG1 (desmoglein 1)
- GATA3 (GATA binding protein 3)
- HLA-DQB1 (major histocompatibility complex, class II, DQ beta 1)
- HLA-DRB1 (major histocompatibility complex, class II, DR beta 1)
- ICAM1 (intercellular adhesion molecule 1)
- IFNG (interferon gamma)
- IL10 (interleukin 10)
- IL17A (interleukin 17A)
- IL17C (interleukin 17C)
- IL17D (interleukin 17D)
- IL1A (interleukin 1 alpha)
- IL22 (interleukin 22)
- IL23A (interleukin 23 subunit alpha)
- IL36RN (interleukin 36 receptor antagonist)
- IL6 (interleukin 6)
- ITGB2 (integrin subunit beta 2)
- KRT16 (keratin 16)
- LTBR (lymphotoxin beta receptor)
- MSMO1 (methylsterol monooxygenase 1)
- S100A8 (S100 calcium binding protein A8)
- TNF (tumor necrosis factor)

Gene list: Psoriasiform eczema
